# EPITHELIUM

Organism: Homo sapiens
Source: Enrichr library TISSUES Curated 2025
Set type: genes or proteins expressed in a tissue or cell type
Resource: https://tissues.jensenlab.org/Search

Genes (751):
EIF5AL1, PLXDC1, NDRG1, FAM222B, DDB2, SCNN1B, MAGEA3, HAUS4, EBPL, ORMDL2, GTF2B, SCARF2, NSUN3, CPAMD8, PUS10, RNASEK, PLPP1, KRT80, AIG1, PSMC1, ZNF300, ENTREP2, TRPM4, RBPMS2, FADD,
CFLAR, ABCB6, AKR1B10, HOXB13, EIF4E2, ABCB5, ABI1, LRFN4, RBM28, TAPBP, PPT1, SMIM22, KCNIP2, PLOD2, ITPRID2, OGFOD3, ARHGEF12, BPIFB1, PFDN2, ITGA10, TOR3A, TRPC4AP, MILR1, ATP2C2, SCNN1D,
GP1BA, ARL4A, RASSF6, TMEM147, GNS, IL17RE, DHX34, COMMD4, SUSD2, ZGLP1, FOXE3, TMEM126A, TNFRSF10D, SKIL, S1PR1, GLT8D2, VPS37A, AGRN, HINT1, KRT7, VTA1, RPS11, RORA, ATRIP, SHARPIN,
BSDC1, RLN1, SLC2A5, ZBTB46, VANGL1, TGFBR1, VPS35, POLR1A, APOL2, DNAAF19, IFNGR1, FADS2, ZBTB8A, AEBP1, P2RX2, CDH5, BCAP29, HERPUD1, ZNF746, ARG2, UTP6, FIBP, PDGFC, GLIPR2, TMEM156,
AP3M1, CDC40, SPMIP8, PIGB, SMN2, DMPK, CLCN7, DHX15, POGLUT2, LIG4, MFSD1, CTSL, ARHGAP27, MRRF, ARHGEF28, RHBDF2, BCO1, SERPINB5, DPY19L3, HGD, ESM1, CWF19L2, MMRN1, KLK10, ANGPT2,
ZNF638, PPIB, PDLIM7, ZFPM2, NOX1, UTP15, TGM4, GAPT, CHRM5, PAFAH2, PFKP, FAM24B, KAT7, COX20, ATP6AP2, ZNF510, CTSZ, SEMG1, GOLPH3, TP63, ACP3, ADAMTSL1, HNMT, PAXIP1, UGT2B17,
CCDC12, NOD1, SLC10A7, TCAP, PRLR, NUDT16L1, RASL12, KIF20A, SLC24A5, CXCR3, CLCN4, PRAC1, LOC100288966, ESR2, HPGD, SLC23A1, FKBP8, MSMB, PRSS8, TRPM8, PIN4, NOX5, ERN1, GOLGB1, RET,
SRPX, ZNF879, ANXA2, TNFRSF6B, SIAH1, FBXO9, BSPRY, ZNF71, NLRP2, KIF22, PPP4R1, FOSL1, ADRB2, ITGAV, TGM2, SUMF2, RPL31, DNAJC25, MYL2, CXCL5, IL11, FAM162A, CALML4, NELFE, TNFRSF25,
REXO2, ADRA1D, OR51E1, VCL, MUC6, P3H1, CYP4F22, TNFAIP2, FOCAD, CUL2, FAM124B, EPHX2, VWF, BCL9L, RBCK1, TMEM168, MYO7A, SCARB1, TMEM71, LAMC1, ZNF768, KCNMA1, TMEM53, CNKSR1, RLN2,
SCFD2, ZNF672, CCNG1, KCNS3, GRB7, GALNT6, HECTD3, VCPKMT, CFAP45, SEL1L3, SRP14, NR2C2, ELOVL7, RIPK2, CCL23, ETAA1, DNAH11, RPL35, COX17, PLA2G2A, A2M, PROCR, ZNF552, TMEM204, SCD5,
MTMR14, DHRS9, APBB2, AKT1S1, ACTG2, KLK2, ADD2, ORAI1, CLCN2, RSPH3, CCDC186, CGAS, ZNF18, ARMC10, RNF14, MARVELD3, TACC2, BMX, SOX11, SECISBP2L, EYA2, TFAP2A, UBAC1, SIKE1, UBE2G1,
ANO4, ATL1, GIMAP2, LGALS8, NOG, FKBP5, ZNF385D, SUPT20H, CXCL10, FCGBP, TGOLN2, OTUD7B, TSEN34, HHIP, EMCN, THBS1, PDE9A, RNF144B, LIPF, TOB1, TRMT112, COX7A2L, ILDR1, P2RY2, TPM2,
TRAPPC11, ZBTB10, HDGFL1, DUOXA1, PLEKHM3, NFIB, RANGRF, LCN1, P4HA3, CMPK2, GRHL3, ERGIC2, CCDC134, SELE, CLCN6, HSPBAP1, PRSS58, SCAMP1, PHLDB2, MRPS18A, CDCA8, FOLH1, PFN2, POTEE, TECR,
FARS2, OR51E2, PTX3, LTF, PNMA1, RABIF, YIPF5, HSD17B2, SARNP, ABHD17A, SLC6A6, MT1H, ODF2L, SLC4A4, ZNF207, RPS26, SLC44A2, DEFB103A, PDE11A, CPNE4, DEFB103B, SFXN1, WDR26, AKAP14, SCNN1A,
CNOT7, TMEM254, SLC26A2, RAB37, DSG4, IRX4, RPS17, SERBP1, SLC4A7, BLVRA, TSPAN31, CLDN2, ZNF385A, TMPRSS2, SULF1, MSMP, AIF1, RARRES2, SNN, PDE4D, MUC5B, KGD4, SHISA3, SLC2A4RG, DCBLD2,
NDST1, MYLK, ZNF567, CD109, S100A2, SMCO3, WASHC3, EYA4, DNAJC13, S100A4, AKT2, MTBP, ATP5MK, COX7A2, UBE2E2, IKBIP, CHMP4B, ARPC4-TTLL3, RASD2, CLCN3, IL13RA2, TMPRSS4, MICOS10-NBL1, CELA3A, G3BP1,
SRSF7, TRPS1, PHF19, PTGDS, AZGP1, AURKAIP1, ADCK5, TBXA2R, CCN2, PTN, PSMA1, HEXIM2, TWF1, ATOH8, SDF4, ALS2CL, PTEN, KCNC3, NPPA, TRMT10C, ZMYND19, EDNRB, TNFAIP1, ITGB5, PPP3CC,
JAM2, CDC5L, CHD1L, FHOD1, HPSE2, PLEKHB1, CGN, SSR3, ZNF626, CXCL14, FSCN3, ANTXR1, SPTY2D1, ATP1B1, NT5C3A, ZNF577, MUSK, EIF3M, PDE5A, RPS28, MANEAL, TADA1, SLC25A27, PHETA1, NACA2,
TLL1, ARMS2, RPLP2, ECSCR, ITGA4, BPNT1, ERLIN2, GPS1, DGKZ, RNASE1, SAXO6, TMEM11, FKBP15, ALG5, TMEM68, STX4, LCP2, SLC25A45, LEPROT, SPDEF, SMAD7, PLTP, MBD1, UBE3B, STYX,
SLIRP, LRP12, SLC16A10, SLCO2A1, HSD17B6, IL33, ALDH3B1, CKS1B, RSRC1, RIPK1, WDR83OS, EPS8L2, F3, PRPF3, SLC39A2, RPL5, APOL3, ZNF814, LNX1, CPT1C, ZNHIT3, TCERG1, ATP13A1, CS, RPL41,
IL36G, PDK2, KCNN4, LZTS2, CLDN5, KCNS1, ZNF335, THAP12, ANKRD36B, PIH1D2, DNAH7, MAP3K9, ITGA2, SAMD9, SCAPER, AUNIP, MED31, DOCK5, STEAP2, LUM, LRIG3, BMAL2, CELA2A, SIRT1, ADGRG1,
NEDD4L, FGF8, ATP7A, SAMD12, STOX1, BMPR1B, TOMM6, SCAF11, CTC1, KCNMB3, TRA2A, PEF1, SUB1, MED6, TMEM182, SMIM14, FOSL2, MIA3, SLC25A3, GRK5, NPRL3, TRPV4, KCNAB2, ANPEP, DPP4,
NDOR1, TXNDC17, PHC2, TYW1B, AKR1C2, CTSF, SPC25, GPR157, WFDC1, PRNP, PNRC2, MON2, RHCG, TSC2, SPINK5, DDX52, DISP1, LRATD1, ZRANB1, CSGALNACT2, ZNF385B, PROSER3, RCAN3, VIPR1, ARHGEF10,
PDSS1, TOX4, ACADS, SH2D4A, FTH1, CCNO, PFDN4, TLR5, AKAP12, PRPF38B, CSTB, FAM149B1, ALKBH4, CHST2, KLKB1, MLLT10, ATP1B2, DDX39B, HERPUD2, CLCN5, POLI, HAS3, PUS7L, ENPP3, ATP1A4,
KCNB1, LIPG, PTGS2, KBTBD6, GADD45A, IFIT1, ZWILCH, KLK11, AGBL1, LMF1, WWC2, ADAMTS1, AKR1C3, DNAJB12, RPE65, MTREX, SCARF1, AREG, TAF5, KLC4, GNAQ, ZNF211, EIF2S3, S100Z, ZNF776,
SMN1, ANTXR2, NAA38, OTULIN, CLIP4, ACE, WNT7B, ARHGEF26, GABPB1, ST14, TLR2, ICAM2, NKX3-1, PAK1IP1, SLC44A4, ATG9A, SPHK2, CSTF3, RBM25, ADRA1A, CHST1, BPIFA1, ANKRD23, TES, RDH11,
SP8, CCDC40, SNRNP70, CLTB, NDUFA3, CARHSP1, GRTP1, MCAM, RIPK3, S100A12, ECE1, SLC13A4, RBM44, ZNF419, SLA2, RAB27B, DNAH9, SUMF1, DAZAP1, CENPP, JAG1, PIK3C2G, GALNT11, COA7, VTCN1,
CBFA2T2, CLNS1A, ANKMY2, ARHGEF5, IRAK2, RANBP1, MAP3K10, CD44, FCER1A, QTGAL, FBN2, ZNF580, KIAA1217, FLNB, RPL21, PPP1R3F, GRIPAP1, PTPRG, RANBP9, MINDY4, ATG4A, IFITM3, DDI2, FGD6, CTRB2,
ASXL1, ANGPTL4, MAP7D3, PPM1M, GNPDA2, GCNT2, UGT2A2, EPHA2, CMTM6, KCNJ2, VWA1, COG2, SLC45A3, IWS1, KLK6, NANOS2, NOTCH1, GFER, MED20, GRINA, MUC5AC, P2RY12, DGKE, CTNNA1, RAI14,
ENDOV, GRSF1, KANSL1L, TSC22D3, HERC6, GATA2, INPP4B, NTF4, PCDHB13, TRAPPC2, MGST1, HS3ST1, SACK1H, FBXO30, SOX12, DNAJB6, MICAL2, OTOGL, GPX2, TGFB3, CAVIN3, IDS, SRARP, PRELID2, FN1,
VCAM1
